# TG(15:0/18:4(6Z,9Z,12Z,15Z)/18:2(9Z,12Z))

Organism: Homo sapiens
Source: Harmonizome dataset HMDB Metabolites of Enzymes
Set type: metabolite
Association: protein-metabolite associations by manual literature curation
Measurement: association by literature curation

Genes (34):
- APOA1 (apolipoprotein A1)
- APOA4 (apolipoprotein A4)
- APOA5 (apolipoprotein A5)
- APOB (apolipoprotein B)
- APOC3 (apolipoprotein C3)
- APOE (apolipoprotein E)
- CD36 (CD36 molecule (CD36 blood group))
- CEL (carboxyl ester lipase)
- CES1 (carboxylesterase 1)
- CETP (cholesteryl ester transfer protein)
- CPT1A (carnitine palmitoyltransferase 1A)
- CPT1B (carnitine palmitoyltransferase 1B)
- CPT2 (carnitine palmitoyltransferase 2)
- DGAT1 (diacylglycerol O-acyltransferase 1)
- DGAT2 (diacylglycerol O-acyltransferase 2)
- LIPA (lipase A, lysosomal acid type)
- LIPC (lipase C, hepatic type)
- LIPE (lipase E, hormone sensitive type)
- LIPF (lipase F, gastric type)
- LIPG (lipase G, endothelial type)
- LPL (lipoprotein lipase)
- MGLL (monoglyceride lipase)
- MOGAT1 (monoacylglycerol O-acyltransferase 1)
- MOGAT2 (monoacylglycerol O-acyltransferase 2)
- MOGAT3 (monoacylglycerol O-acyltransferase 3)
- MTTP (microsomal triglyceride transfer protein)
- P4HB (prolyl 4-hydroxylase subunit beta)
- PLB1 (phospholipase B1)
- PNLIP (pancreatic lipase)
- PNLIPRP1 (pancreatic lipase related protein 1)
- PNLIPRP2 (pancreatic lipase related protein 2 (gene/pseudogene))
- PNPLA3 (patatin like domain 3, 1-acylglycerol-3-phosphate O-acyltransferase)
- PNPLA4 (patatin like domain 4, phospholipase and triacylglycerol lipase)
- SLC27A1 (solute carrier family 27 member 1)

Link: http://www.hmdb.ca/metabolites/HMDB43670
